regulation of Rap protein signal transduction
Homo sapiens, Gene Ontology annotations

Any process that modulates the frequency, rate or extent of Rap protein signal transduction.

Identifier: GO:0032487
Parent terms: is a regulation of small GTPase mediated signal transduction
Regulates: regulates Rap protein signal transduction
Aspect: biological process
Evidence codes: IEA electronic annotation; IMP mutant phenotype; ISS sequence or structural similarity

Genes annotated directly (3):
- RDX (radixin): involved in, ISS (occurs in thyroid follicular cell; has input RAPGEF3; has input TERF2IP; happens during cellular response to thyroid hormone stimulus; causally upstream of positive regulation of G1/S transition of mitotic cell cycle); IEA
- KIF14 (kinesin family member 14): acts upstream of or within, IMP PMID:23209302
- CXCL13 (C-X-C motif chemokine ligand 13): involved in, ISS (part of chemokine-mediated signaling pathway)
